Organism: Mus musculus
Source: Gene Ontology annotations
Aspect: molecular function
Evidence codes: IBA biological aspect of ancestor; IDA direct assay; IEA electronic annotation; ISO sequence orthology; ISS sequence or structural similarity

Genes annotated directly (4):
- Tpp2 (tripeptidyl peptidase II): enables, IEA; ISS; IBA; ISO
- Tpp1 (tripeptidyl peptidase I): enables, IDA PMID:28728022; IBA; ISO; IEA; 1 more
- Dpp4 (dipeptidylpeptidase 4): enables, IEA; ISO
- Ace (angiotensin I converting enzyme): enables, IEA; ISO

GO term: tripeptidyl-peptidase activity
Catalysis of the release of an N-terminal tripeptide from a polypeptide.
Identifier: GO:0008240
Parent terms: is a serine-type exopeptidase activity
